Organism: Homo sapiens
Source: Probes & Drugs

Targets (10):
- FFAR2 (free fatty acid receptor 2): agonist; biochemical pActivity 4.6
- HDAC2 (histone deacetylase 2): inhibitor; biochemical pActivity 4.92
- BCHE (butyrylcholinesterase): inhibitor
- HDAC3 (histone deacetylase 3): inhibitor; biochemical pActivity 5.05
- HDAC8 (histone deacetylase 8): inhibitor; biochemical pActivity 4.82
- FFAR3 (free fatty acid receptor 3): agonist; biochemical pActivity 4.9; cellular pActivity 4.92
- SLC22A20P (solute carrier family 22 member 20, pseudogene): cellular pActivity 4.09
- HDAC1 (histone deacetylase 1): inhibitor; biochemical pActivity 4.8
- HCAR2 (hydroxycarboxylic acid receptor 2): agonist
- NAHY: biochemical pActivity 4.04

Compound: butyric acid
